Disease: adhesions of uterus
Species: Xenopus laevis
Database: Alliance of Genome Resources disease annotations
Description: A uterine disease that is characterized by the presence of scar tissue which attaches the uterus to another structure.
Identifier: DOID:13812
Synonyms: band of uterus; intrauterine adhesions; intrauterine synechiae
Parent terms: is a uterine disease
Evidence codes: IEA electronic annotation

Associated genes (2):
- kdr.L (kinase insert domain receptor L homeolog): marker via orthology, IEA based on KDR (Hsa)
- kdr.S (kinase insert domain receptor S homeolog): marker via orthology, IEA based on KDR (Hsa)
